# Eplerenone

Organism: Homo sapiens
Source: DSigDB
Evidence: approved drug, PubChem bioassay activity

Targets (3):
- AR (androgen receptor): Ratio Potency (uM) 11.1001 uM
- NR3C1 (nuclear receptor subfamily 3 group C member 1): IC50 18.0 uM
- NR3C2 (nuclear receptor subfamily 3 group C member 2): IC50 0.24 uM; IC50 1.3 uM; IC50 2.6 uM
